Organism: Homo sapiens
Source: Enrichr library Jensen TISSUES
Set type: genes or proteins expressed in a tissue or cell type
Resource: http://tissues.jensenlab.org/

Genes (25):
- AKT1 (AKT serine/threonine kinase 1)
- ANXA5 (annexin A5)
- CASP3 (caspase 3)
- CD4 (CD4 molecule)
- CD44 (CD44 molecule (IN blood group))
- CD8A (CD8 subunit alpha)
- CREB1 (cAMP responsive element binding protein 1)
- CSE1L (chromosome segregation 1 like)
- CSF2 (colony stimulating factor 2)
- DDX53 (DEAD-box helicase 53)
- IL2 (interleukin 2)
- ISCA1 (iron-sulfur cluster assembly 1)
- MC1R (melanocortin 1 receptor)
- MITF (melanocyte inducing transcription factor)
- MLANA (melan-A)
- MMP2 (matrix metallopeptidase 2)
- MMP9 (matrix metallopeptidase 9)
- PMEL (premelanosome protein)
- PTX4 (pentraxin 4)
- TIMP1 (TIMP metallopeptidase inhibitor 1)
- TP53 (tumor protein p53)
- TYR (tyrosinase)
- TYRP1 (tyrosinase related protein 1)
- VEGFA (vascular endothelial growth factor A)
- ZNF654 (zinc finger protein 654)

Gene set: B16-F10_cell
